# Human adenovirus 1 pIIIa

Organism: Homo sapiens
Source: Enrichr library Virus-Host PPI P-HIPSTer 2020
Set type: human proteins that interact, or are predicted to interact, with a virus or viral protein
Resource: http://phipster.org/

Genes (20):
- APP (amyloid beta precursor protein)
- ATM (ATM serine/threonine kinase)
- BAG3 (BAG cochaperone 3)
- BRCA1 (BRCA1 DNA repair associated)
- CTNNB1 (catenin beta 1)
- EP300 (EP300 lysine acetyltransferase)
- ESR1 (estrogen receptor 1)
- GRB2 (growth factor receptor bound protein 2)
- HSPA4 (heat shock protein family A (Hsp70) member 4)
- SFN (stratifin)
- SRC (SRC proto-oncogene, non-receptor tyrosine kinase)
- STAT1 (signal transducer and activator of transcription 1)
- STAT3 (signal transducer and activator of transcription 3)
- UBC (ubiquitin C)
- YWHAB (tyrosine 3-monooxygenase/tryptophan 5-monooxygenase activation protein beta)
- YWHAE (tyrosine 3-monooxygenase/tryptophan 5-monooxygenase activation protein epsilon)
- YWHAG (tyrosine 3-monooxygenase/tryptophan 5-monooxygenase activation protein gamma)
- YWHAH (tyrosine 3-monooxygenase/tryptophan 5-monooxygenase activation protein eta)
- YWHAQ (tyrosine 3-monooxygenase/tryptophan 5-monooxygenase activation protein theta)
- YWHAZ (tyrosine 3-monooxygenase/tryptophan 5-monooxygenase activation protein zeta)
